PGM2L1 (Homo sapiens): relations recorded in curated interaction databases

PGM2L1 interacts with ANK2 (IntAct) [PMID 26496610]; APBB1 (IntAct) [PMID 24284412]; ARFIP1 (BioGRID) [PMID 26344197]; COTL1 (BioGRID) [PMID 35831314]; EIF2AK4 (BioGRID) [PMID 33961781]; HSPE1 (BioGRID) [PMID 26344197]; KIF22 (IntAct/BioGRID) [PMID 26496610]; MAPT (IntAct) [PMID 35063084]; NPSR1 (IntAct/BioGRID) [PMID 28298427]; OAZ1 (IntAct/BioGRID) [PMID 26496610]; PITPNB (BioGRID) [PMID 26344197]; PLEKHA4 (BioGRID) [PMID 31091453]; SKA3 (IntAct/BioGRID) [PMID 26496610]; TPI1 (BioGRID) [PMID 26344197]; TRIM67 (BioGRID) [PMID 36215168].